positive regulation of RNA splicing
Sus scrofa, Gene Ontology annotations

Any process that activates or increases the frequency, rate or extent of RNA splicing.

Identifier: GO:0033120
Parent terms: is a positive regulation of gene expression; is a regulation of RNA splicing
Regulates: positively regulates RNA splicing
Child terms with annotated genes: positive regulation of mRNA splicing, via spliceosome (6)
Aspect: biological process
Evidence codes: IBA biological aspect of ancestor; IEA electronic annotation

Genes annotated directly (1):
- HABP4 (hyaluronan binding protein 4): involved in, IBA; IEA

Genes annotated directly: involved in, IEA (7):
- RBM20 (RNA binding motif protein 20)
- SETX (senataxin)
- ERN1 (endoplasmic reticulum to nucleus signaling 1)
- U2AF2 (U2 small nuclear RNA auxiliary factor 2)
- PIK3R1 (phosphoinositide-3-kinase regulatory subunit 1)
- SLC38A2 (solute carrier family 38 member 2)
- ZPR1 (ZPR1 zinc finger)

Further genes annotated to more specific terms (6):
PRDX6, THRAP3, NCBP1, SNW1, NUP98, RPS6KB1
